Organism: Schizosaccharomyces pombe
Source: Gene Ontology annotations
Aspect: molecular function
Evidence codes: IEA electronic annotation; ISO sequence orthology; ISS sequence or structural similarity

Genes annotated directly (1):
- lys3: enables, IEA; ISO; ISS

GO term: saccharopine dehydrogenase (NAD+, L-lysine-forming) activity
Catalysis of the reaction: L-saccharopine + H2O + NAD+ = 2-oxoglutarate + L-lysine + H+ + NADH.
Identifier: GO:0004754
Parent terms: is a saccharopine dehydrogenase activity
